Organism: Homo sapiens
Source: Enrichr library Jensen TISSUES
Set type: genes or proteins expressed in a tissue or cell type
Resource: http://tissues.jensenlab.org/

Genes (20):
ACR, ATP2B4, ATP6V0A1, ATP6V1E1, CES5A, CLU, CRISP1, DEFB126, ELSPBP1, GLIPR1L1, GPX5, LALBA, LCN8, MAN2B2, NPC2, PRPF4, PTGDS, SHBG, SPAG11A, SPAG11B

Set: Epididymal_fluid
